Gene set: Abnormal Lens Development MP:0005545
Species: Mus musculus
Database: Enrichr library MGI Mammalian Phenotype Level 4 2024
Set type: genes associated with a phenotype
Resource: http://www.informatics.jax.org/

Genes (31):
- Abi2 (abl interactor 2)
- Casp3 (caspase 3)
- Casp6 (caspase 6)
- Cdkn1c (cyclin dependent kinase inhibitor 1C)
- Cdkn2a (cyclin dependent kinase inhibitor 2A)
- Clic5 (chloride intracellular channel 5)
- Crygd (crystallin, gamma D)
- Fancd2 (Fanconi anemia, complementation group D2)
- Fanci (Fanconi anemia, complementation group I)
- Fgf9 (fibroblast growth factor 9)
- Foxe3 (forkhead box E3)
- Fzd5 (frizzled class receptor 5)
- Gja8 (gap junction protein, alpha 8)
- Gje1 (gap junction protein, epsilon 1)
- Grip1 (glutamate receptor interacting protein 1)
- Lss (lanosterol synthase)
- Maf (MAF bZIP transcription factor)
- Med1 (mediator complex subunit 1)
- Mip (major intrinsic protein of lens fiber)
- Myo10 (myosin X)
- Pax6 (paired box 6)
- Pitx2 (paired-like homeodomain transcription factor 2)
- Pitx3 (paired-like homeodomain transcription factor 3)
- Rax (retina and anterior neural fold homeobox)
- Prox1 (prospero homeobox 1)
- Pxdn (peroxidasin)
- Pygo2 (pygopus 2)
- Rb1 (RB transcriptional corepressor 1)
- Sox1 (SRY (sex determining region Y)-box 1)
- Tmem216 (transmembrane protein 216)
- Vsx2 (visual system homeobox 2)
